Structure: larval abdominal multidendritic neuron
Species: Drosophila melanogaster
Database: Alliance of Genome Resources curated wild-type expression
Description: Any larval multidendritic neuron (FBbt:00048285) that has its soma located in some larval abdominal segment (FBbt:00001747).
Identifier: FBbt:00002385
Parent terms: is a larval multidendritic neuron; is a abdominal sensory neuron
Child terms with annotated genes: larval abdominal ventral cluster group multidendritic neuron (21); abdominal dorsal multidendritic neuron (17); larval abdominal lateral multidendritic neuron (10)

Genes expressed here (1):
- Cirl (Calcium-independent receptor for alpha-latrotoxin): (wandering third instar larval stage, in situ reporter) PMID:25937282

Further genes annotated to more specific terms (33):
- bon (bonus)
- brat (brain tumor)
- bun (bunched)
- ChAT (Choline acetyltransferase)
- ct (cut)
- dar1 (dendritic arbor reduction 1)
- dimm (dimmed)
- elav (embryonic lethal abnormal vision)
- en (engrailed)
- gcm (glial cells missing)
- Gr28a (Gustatory receptor 28a)
- Gr28b (Gustatory receptor 28b)
- Gr33a (Gustatory receptor 33a)
- Gr66a (Gustatory receptor 66a)
- Gr89a (Gustatory receptor 89a)
- Ir56a (Ionotropic receptor 56a)
- Ir76b (Ionotropic receptor 76b)
- kn (knot)
- nompC (no mechanoreceptor potential C)
- nub (nubbin)
- pdm2 (POU domain protein 2)
- pdm3 (pou domain motif 3)
- Piezo (piezo)
- ppk (pickpocket)
- Rh6 (Rhodopsin 6)
- RluA-1 (RluA pseudouridine synthase 1)
- robo1 (roundabout 1)
- side-VI (sidestep VI)
- SK (small conductance calcium-activated potassium channel)
- smid (smallminded)
- Ten-m (Tenascin major)
- Trim9 (Tripartite motif containing 9)
- TrpA1 (Transient receptor potential cation channel A1)
